Gene list: Inh L1-6 Lamp5 Ca1 (id:296)
Species: Homo sapiens
Database: Enrichr library HuBMAP ASCT plus B augmented w RNAseq Coexpression
Set type: marker genes of a cell type
Resource: https://hubmapconsortium.github.io/ccf-asct-reporter/

Genes (98):
- ACTL6B (actin like 6B)
- ADCY8 (adenylate cyclase 8)
- ADCYAP1R1 (ADCYAP receptor type I)
- ADGRA1 (adhesion G protein-coupled receptor A1)
- AMER2 (APC membrane recruitment protein 2)
- ASIC2 (acid sensing ion channel subunit 2)
- ASTN1 (astrotactin 1)
- ATP2B3 (ATPase plasma membrane Ca2+ transporting 3)
- BRINP1 (BMP/retinoic acid inducible neural specific 1)
- C11orf87 (chromosome 11 open reading frame 87)
- C1QL2 (complement C1q like 2)
- CA10 (carbonic anhydrase 10 (inactive))
- CACNA1B (calcium voltage-gated channel subunit alpha1 B)
- CACNG7 (calcium voltage-gated channel auxiliary subunit gamma 7)
- CAMKV (CaM kinase like vesicle associated)
- CCDC177 (coiled-coil domain containing 177)
- CCKBR (cholecystokinin B receptor)
- CDH22 (cadherin 22)
- CELF3 (CUGBP Elav-like family member 3)
- CELF5 (CUGBP Elav-like family member 5)
- CHRNA4 (cholinergic receptor nicotinic alpha 4 subunit)
- CLVS2 (clavesin 2)
- CNTN2 (contactin 2)
- CRHR1 (corticotropin releasing hormone receptor 1)
- CTNNA2 (catenin alpha 2)
- CTNND2 (catenin delta 2)
- DLGAP1 (DLG associated protein 1)
- DLGAP2 (DLG associated protein 2)
- ELAVL3 (ELAV like RNA binding protein 3)
- ELAVL4 (ELAV like RNA binding protein 4)
- ERC2 (ELKS/RAB6-interacting/CAST family member 2)
- FAM163B (family with sequence similarity 163 member B)
- GABRA1 (gamma-aminobutyric acid type A receptor subunit alpha1)
- GABRA5 (gamma-aminobutyric acid type A receptor subunit alpha5)
- GABRG2 (gamma-aminobutyric acid type A receptor subunit gamma2)
- GAD2 (glutamate decarboxylase 2)
- GAL3ST3 (galactose-3-O-sulfotransferase 3)
- GAP43 (growth associated protein 43)
- GDAP1L1 (ganglioside induced differentiation associated protein 1 like 1)
- GRIA2 (glutamate ionotropic receptor AMPA type subunit 2)
- GRID2 (glutamate ionotropic receptor delta type subunit 2)
- GRM3 (glutamate metabotropic receptor 3)
- GRM5 (glutamate metabotropic receptor 5)
- HRH3 (histamine receptor H3)
- HS3ST4 (heparan sulfate-glucosamine 3-sulfotransferase 4)
- HTR1A (5-hydroxytryptamine receptor 1A)
- HTR5A (5-hydroxytryptamine receptor 5A)
- IGSF21 (immunoglobin superfamily member 21)
- JPH3 (junctophilin 3)
- JPH4 (junctophilin 4)
- KCNIP1 (potassium voltage-gated channel interacting protein 1)
- KCNJ9 (potassium inwardly rectifying channel subfamily J member 9)
- KCNQ2 (potassium voltage-gated channel subfamily Q member 2)
- KIF1A (kinesin family member 1A)
- LRRC3B (leucine rich repeat containing 3B)
- LRRC4C (leucine rich repeat containing 4C)
- LRRTM1 (leucine rich repeat transmembrane neuronal 1)
- LY6H (lymphocyte antigen 6 family member H)
- MMD2 (monocyte to macrophage differentiation associated 2)
- NCAN (neurocan)
- NEFM (neurofilament medium chain)
- NGB (neuroglobin)
- NOVA2 (NOVA alternative splicing regulator 2)
- NRXN1 (neurexin 1)
- OLFM3 (olfactomedin 3)
- OPCML (opioid binding protein/cell adhesion molecule like)
- PABPC1L2B (poly(A) binding protein cytoplasmic 1 like 2B)
- PAK5 (p21 (RAC1) activated kinase 5)
- PCDH8 (protocadherin 8)
- PDYN (prodynorphin)
- PLP1 (proteolipid protein 1)
- PTPN5 (protein tyrosine phosphatase non-receptor type 5)
- PTPRT (protein tyrosine phosphatase receptor type T)
- RAB3C (RAB3C, member RAS oncogene family)
- RBFOX1 (RNA binding fox-1 homolog 1)
- RIT2 (Ras like without CAAX 2)
- SCRT1 (scratch family transcriptional repressor 1)
- SHISA6 (shisa family member 6)
- SLC32A1 (solute carrier family 32 member 1)
- SLC8A2 (solute carrier family 8 member A2)
- SLITRK1 (SLIT and NTRK like family member 1)
- SNAP91 (synaptosome associated protein 91)
- SNCB (synuclein beta)
- SRRM4 (serine/arginine repetitive matrix 4)
- ST8SIA3 (ST8 alpha-N-acetyl-neuraminide alpha-2,8-sialyltransferase 3)
- STMN2 (stathmin 2)
- STMN4 (stathmin 4)
- SULT4A1 (sulfotransferase family 4A member 1)
- SYNPR (synaptoporin)
- SYT4 (synaptotagmin 4)
- TCEAL2 (transcription elongation factor A like 2)
- TCEAL5 (transcription elongation factor A like 5)
- TCEAL6 (transcription elongation factor A like 6)
- TMEM151B (transmembrane protein 151B)
- TMEM179 (transmembrane protein 179)
- UNC5D (unc-5 netrin receptor D)
- VSTM2B (V-set and transmembrane domain containing 2B)
- ZDHHC22 (zDHHC palmitoyltransferase 22)
